# establishment of animal organ orientation

Organism: Homo sapiens
Source: Gene Ontology annotations
Aspect: biological process
Evidence codes: IEA electronic annotation

The process that determines the orientation of an animal organ or tissue with reference to an axis.

Genes annotated directly (1):
- IRX4 (iroquois homeobox 4): involved in, IEA

Identifier: GO:0048561
Parent terms: is a establishment of anatomical structure orientation; part of animal organ morphogenesis
